# TCF23 (transcription factor 23)

Organism: Homo sapiens
Source: ChEA3 tissue library, colon
Content: genes co-expressed with the factor in samples of this tissue

Co-expressed genes (300):
SAG CACNA1A SSTR2 CFAP107 MCF2L2 FAM228B CCDC122 ZBTB8B ZNF26 PGBD4 MORN3 NANOG YWHAQP5 ZNF445 SLC35E3 HNRNPA1P54 HTN1 SHISA9 ZNF382 PKD1L2 MYLK3 RP5-1000K24.2 SEC14L6 CLN5 CYB5R5
TMEM192 ACBD7 KLRD1 INTU KCNG4 TCTN1 ZNF527 ZSCAN30 RP11-307A17.2 ZNF891 WTIP RILPL1 MTO1 TRIM73 RP11-169L17.3 TOGARAM2 PCDHA4 SLC7A14 TTC7B FAM227A CA5B OLA1P3 CRX ASB3 CFAP74
KIF6 USP8 CCDC144A ADAM32 ZNF774 RPS6KA5 SFXN2 PNLIPRP1 CYP4F8 GLB1L3 CYP1A2 NPFFR1 TMEM213 LDHAL6CP CFAP251 FTO FAM221A SRD5A1 WDPCP ZFP42 ZNF716 SCD5 ZNF419 EFCAB6 ADGRD2
MGAT4C SLC36A2 CRPPA AP4S1 KYNU CEACAM22P TNFRSF9 WDR31 POTEC RP11-111M22.2 ZNF667 FBXO48 KIR3DX1 PPP5D1P RBM22P2 MTRFR TMEM78 OR7D2 CSMD3 SLC19A4P ZNF562 PARP15 KCNA7 FAM241A ZYG11A
CIMIP5 PLEKHD1 DRC8 GALR1 CEP43 OPRM1 ZKSCAN3 C2orf81 CHST12 IZUMO1 CFAP69 CFAP221 AC110926.4 DENND2C KCNB1 CTB-167G5.6 ZNF850 TMC2 CCL16 ZNF383 TRIM72 FGF13 ZNF793 ZC3H11D SLC1A6
AP003068.18 P2RX5-TAX1BP3 ORAI2 ZNF726 TCAF2 ORC4 ZNF426 CCDC30 FAM153CP ATXN3 LIN28A AP1M1 ZNF8 TRMT9B FBXO15 RP11-624J6.2 ZNF554 CYSLTR1 ST8SIA5 SLFN12L ZNF713 AP002962.1 L2HGDH GTF2IP7 CACNG8
RP11-586D19.1 C2orf92 TMPRSS11B RPAP2 ZFP14 C8orf34 NKAP GPR137C CNDP1 SLC4A8 RIPPLY3 ZNF675 ADAMTS16 HTN3 AP006285.1 AP006285.2 RAD51D RP11-58E21.1 TSPAN10 SCRG1 CCDC125 ASB18 PLA2G2C ZBTB8A HELB
VWA5B1 FBXO40 TERB1 CFAP97D1 ZNF268 CDH7 ZNF506 TMEM212 CATSPERG CTCFL SPTLC3 SLC36A3 KIAA2012 C2CD3 PRDM14 ZNF225 PINLYP ZNF493 IQCF3 ZNF99 AC008072.1 TTC34 ACOXL MIPOL1 ZNF431
POU5F2 LCLAT1 CCDC169 GLIPR1L2 ARHGAP22 CPAMD8 XRCC2 ZNF826P SCLY MYO15A PDE6A BEND2 MORC4 ZNF37BP ZNF333 UNC13C PRND CA5A FRRS1L CA6 NME7 C12orf60 OPA3 XKR5 CYP46A1
CEP89 PLEKHA5 SLC27A5 KIAA1328 NXNL2 SPATA6L CASP14 NOS2P3 PPIAL4G MLANA ZNF670-ZNF695 RP11-354K4.1 RP11-74M13.4 ZNF568 ERVW-1 SCAND2P DNM1P46 SLC16A10 PLA2G4D CFAP92 CYP3A43 RNFT2 MAS1 EFCAB12 ZDHHC15
CALN1 KCNV1 RP11-231P20.2 HINFP GYG2P1 IDO2 ADCY2 SYT12 EPPIN FRK RP11-597G23.1 PCDH15 GRM6 ADAMTSL3 NEK5 RP11-484L7.2 ANKLE1 ZNF583 AL023806.1 UNC80 SLITRK5 PCDHGA8 AC017081.1 AC017081.3 AS3MT
METTL21A RP1-34L19.1 RP11-809N15.3 CCDC38 SV2B SVOP KAT7 MOBP ZNF843 TRPM8 LYRM4 BSND ZNF791 TCEANC2 RHD TMEM116 NEDD4 ZFP82 GCSAML TRAPPC3L GPALPP1 C5AR2 SLC4A5 HYAL4 TEX9
